# Acute Recurrent Myoglobinuria, Autosomal Recessive

Organism: Rattus norvegicus
Source: Rat Genome Database disease ontology annotations
Evidence codes: ISO sequence orthology

Genes annotated directly (1):
- Lpin1 (lipin 1): ISO from CTD; ISO from OMIM; ISO from ClinVar PMID:16199547

Identifier: DOID:9007777
Synonyms: acute recurrent myoglobinuria; acute recurrent rhabdomyolysis; familial paroxysmal paralytic myoglobinuria; LPIN1-RELATED CONDITION; LPIN1-RELATED DISORDERS; recurrent myoglobinuria, autosomal recessive
Parent terms: is a myoglobinuria
